Set: abnormality of the lower limb
Species: Homo sapiens
Database: Harmonizome dataset HPO Gene-Disease Associations
Description: An abnormality of the leg. (Human Phenotype Ontology, HP_0002814)
Link: http://compbio.charite.de/hpoweb/showterm?id=HP:0002814
Set type: phenotype
Association: gene-phenotype associations by mapping disease genes to disease phenotypes
Measurement: association by data aggregation

Genes (792):
AARS1, ABCA12, ABCC9, ABCD3, ABHD12, ACAN, ACTA1, ACTB, ACVR1, ADAMTS10, ADAMTS2, ADAMTSL2, ADGRG1, ADK, AGA, AGGF1, AGPAT2, AGPS, AHI1, AIFM1, AIP, AKT1, ALDH18A1, ALG3, ALMS1,
ALOX12B, ALPL, ALS2, AMER1, ANK1, ANKH, ANKRD11, ANO10, ANO5, ANOS1, AP3B1, AP4B1, AP4E1, AP4M1, AP4S1, APTX, AR, ARHGAP31, ARID1A, ARID1B, ARL13B, ARL6, ARNT2, ARSB, ARVCF,
ARX, ASNS, ASXL1, ATL1, ATL3, ATP6V0A2, ATP7A, ATR, ATRIP, ATRX, ATXN3, B3GALNT2, B3GALT6, B3GAT3, B3GLCT, B3GNT1, B4GALNT1, B4GALT7, B9D1, B9D2, BAG3, BAZ1B, BBS1, BBS10, BBS12,
BBS2, BBS4, BBS5, BBS7, BBS9, BCOR, BCR, BHLHA9, BICD2, BIN1, BMP2, BMP4, BMPER, BMPR1B, BPNT2, BRAF, BRCA2, BRIP1, BRWD3, BSCL2, C12orf57, C19orf12, CA2, CANT1, CAV1,
CAV3, CBS, CC2D2A, CCBE1, CCDC22, CCDC8, CCN2, CCN6, CCNQ, CCR6, CCT5, CD96, CDC6, CDKL5, CDT1, CEP152, CEP290, CEP41, CHD7, CHMP1A, CHN1, CHRM3, CHRNG, CHST14, CHST3,
CHSY1, CHUK, CILK1, CLCF1, CLCN1, CLCN5, CLCN7, CLIP2, COASY, COG1, COL10A1, COL11A1, COL11A2, COL17A1, COL1A1, COL1A2, COL2A1, COL3A1, COL4A1, COL5A1, COL5A2, COL6A1, COL6A2, COL6A3, COL7A1,
COL9A1, COL9A2, COL9A3, COLEC11, COMP, COMT, COQ8A, COX7B, CPAP, CPLANE1, CPT2, CREBBP, CRKL, CRLF1, CRPPA, CRTAP, CRYAB, CSPP1, CTC1, CTDP1, CTNS, CTSC, CTSK, CUL4B, CUL7,
CYP19A1, CYP27B1, CYP2R1, CYP7B1, DACT1, DAG1, DCAF8, DCHS1, DDHD1, DDR2, DDX11, DDX59, DES, DHCR24, DHCR7, DHODH, DLX5, DMD, DMPK, DNAJB2, DNM2, DOCK6, DOK7, DOLK, DPM1,
DPYS, DSE, DSP, DST, DUSP6, DYM, DYNC1H1, DYNC2H1, DYNC2I1, DYNC2I2, DYRK1A, DYSF, EBP, ECEL1, EFNB1, EGR2, EHHADH, EHMT1, EIF2AK3, EIF4A3, ELN, EMD, EMG1, EOGT, EP300,
ERCC1, ERCC2, ERCC4, ERCC5, ERCC6, ERCC8, ERLIN2, ESCO2, EVC, EVC2, EXOSC3, EXT1, EXT2, EYA1, EZH2, FA2H, FAM111A, FAM20C, FANCA, FANCB, FANCC, FANCD2, FANCE, FANCF, FANCG,
FANCI, FANCL, FANCM, FAT4, FBLN1, FBN1, FBN2, FBXL4, FBXO38, FBXO7, FERMT1, FEZF1, FGD1, FGD4, FGF10, FGF14, FGF17, FGF20, FGF23, FGF8, FGF9, FGFR1, FGFR2, FGFR3, FHL1,
FIG4, FKBP10, FKBP14, FKRP, FKTN, FLII, FLNA, FLNB, FLNC, FLRT3, FMR1, FN1, FNBP4, FOS, FOXG1, FRAS1, FREM2, FUCA1, FUZ, FXN, GABRD, GALNS, GAN, GARS1, GATA1,
GATA4, GBA1, GBA2, GCH1, GDAP1, GDF5, GHR, GJA1, GJB1, GJB2, GJB6, GJC2, GLA, GLB1, GLE1, GLI3, GLRA1, GLRB, GNAQ, GNAS, GNB4, GNE, GNPTAB, GNPTG, GORAB,
GP1BB, GPC3, GPC4, GPC6, GPHN, GRIP1, GRM1, GSC, GTF2I, GTF2IRD1, GUSB, H19, HBA1, HBA2, HBB, HDAC4, HDAC6, HDAC8, HERC2, HESX1, HGD, HINT1, HIRA, HK1, HLA-DRB1,
HNRNPDL, HOXA11, HOXA13, HOXD10, HOXD13, HPGD, HPRT1, HRAS, HS6ST1, HSD17B4, HSPB1, HSPB3, HSPB8, HSPG2, HYAL1, HYLS1, IDH1, IDH2, IDS, IDUA, IFT122, IFT140, IFT172, IFT27, IFT80,
IGHMBP2, IHH, IL11RA, IL17RD, INF2, INPP5E, INPPL1, INSR, IRF5, IRF6, IRX5, ITGA8, ITGB4, KANSL1, KARS1, KAT6B, KCNAB2, KCNJ2, KCNJ8, KCTD1, KDM5C, KDM6A, KIAA0319L, KIF1A, KIF1B,
KIF22, KIF5A, KIF7, KISS1R, KMT2A, KMT2D, KRAS, L1CAM, LAMA3, LAMB3, LAMC2, LAMP2, LARGE1, LBR, LDB3, LETM1, LIFR, LIG4, LIMK1, LITAF, LMBR1, LMNA, LMX1B, LRP4, LRP5,
LRSAM1, LTBP2, LTBP4, LYST, LZTFL1, MAFB, MAN2B1, MAP2K1, MAP2K2, MAPK1, MASP1, MATN3, MBD5, MBTPS2, MCOLN1, MECP2, MED12, MEF2C, MEFV, MEGF10, MEGF8, METTL23, MFN2, MGAT2, MGP,
MIPOL1, MKKS, MKS1, MMP1, MMP13, MMP14, MMP2, MMP9, MNX1, MPST, MPV17, MPZ, MTAP, MTM1, MTMR2, MTRFR, MYBPC1, MYCN, MYD88, MYH14, MYH3, MYH7, MYH8, MYOT, NAA10,
NBAS, NDE1, NDN, NDRG1, NECTIN1, NECTIN4, NEFL, NEK1, NEK8, NELFA, NF1, NFIX, NGF, NGLY1, NIN, NIPA1, NIPBL, NKX3-2, NLRP3, NOD2, NOG, NOTCH1, NOTCH2, NPR2, NSD1,
NSD2, NSDHL, NSMF, NSUN2, NT5C2, NTNG1, OBSL1, OCRL, OFD1, ORAI1, ORC1, ORC4, ORC6, P3H1, PAFAH1B1, PALB2, PANK2, PAPSS2, PAX2, PCNA, PCNT, PCYT1A, PDE4D, PDE6D, PDK3,
PEPD, PEX1, PEX5, PEX7, PHEX, PHF6, PHGDH, PHYH, PIEZO2, PIGL, PIGV, PIK3CA, PIK3R1, PIK3R2, PITX1, PLA2G6, PLEKHG5, PLEKHM1, PLOD1, PLOD2, PLOD3, PLP1, PMP22, PNPLA6, POC1A,
POLG, POMGNT1, POMGNT2, POMK, POMT1, POMT2, POR, PORCN, PQBP1, PRDM16, PRDM5, PRG4, PRICKLE2, PRKAR1A, PROK2, PROKR2, PRPS1, PRX, PSAP, PSAT1, PSMB8, PTDSS1, PTEN, PTH1R, PTHLH,
PUF60, PYCR1, RAB18, RAB23, RAB33B, RAB3GAP1, RAB3GAP2, RAB7A, RAD21, RAD51C, RAI1, RAPSN, RASA1, RBBP8, RBM10, RBM8A, RBPJ, RECQL4, REEP1, REEP2, RET, RETREG1, RFC2, RHBDF2, RIN2,
RIPK4, RMRP, RNU4ATAC, ROR2, RPGRIP1, RPGRIP1L, RPS19, RPS6KA3, RTN2, RUNX2, RXYLT1, RYR1, SACS, SALL1, SALL4, SATB2, SBDS, SBF1, SBF2, SC5D, SCARB2, SCARF2, SCN9A, SEC23A, SELENON,
SEMA3A, SEMA3E, SERPINF1, SERPINH1, SETBP1, SETX, SF3B4, SGCA, SGCB, SGCG, SH3PXD2B, SH3TC2, SHANK3, SHH, SHOX, SHROOM4, SIL1, SIX6, SKI, SLC12A6, SLC16A2, SLC17A5, SLC25A19, SLC26A2, SLC29A3,
SLC2A10, SLC33A1, SLC34A3, SLC35A3, SLC35D1, SLC39A13, SLC52A3, SLC5A7, SLC6A5, SLC6A8, SLC9A6, SLCO2A1, SLCO5A1, SLX4, SMAD3, SMAD4, SMARCA2, SMARCA4, SMARCAL1, SMARCB1, SMARCE1, SMC1A, SMC3, SMCHD1, SMN1,
SMOC1, SMS, SNRPN, SNX3, SOX10, SOX11, SOX18, SOX9, SPART, SPG11, SPG7, SPRY4, SPTLC1, SPTLC2, SRD5A3, STAC3, STIM1, STUB1, SULF1, SUMF1, TACR3, TAF2, TAFAZZIN, TBC1D7, TBCE,
TBL2, TBX1, TBX15, TBX2, TBX22, TBX3, TBX4, TBXAS1, TCAP, TCF12, TCF4, TCIRG1, TCTN1, TCTN2, TCTN3, TDP1, TFAP2B, TGFB1, TGFB2, TGFB3, TGFBR1, TGFBR2, THRA, TMCO1, TMEM138,
TMEM216, TMEM231, TMEM237, TMEM67, TNFRSF1A, TNFSF11, TNNI2, TNNT3, TNXB, TP63, TPM2, TPM3, TRAPPC11, TRAPPC2, TREM2, TREX1, TRIM2, TRIM32, TRIP11, TRPS1, TRPV4, TTC21B, TTC8, TTN, TTPA,
TWIST1, TYROBP, UBE2A, UBE3B, UFD1, UMPS, UPF3B, VAMP1, VANGL1, VDR, VIPAS39, VLDLR, VPS13A, VPS13B, VPS33B, VRK1, WASHC5, WDPCP, WDR11, WDR19, WDR35, WDR81, WNK1, WNT10B, WNT5A,
WNT7A, WRN, XYLT1, YARS1, YWHAE, ZBTB16, ZBTB20, ZC4H2, ZDHHC15, ZDHHC9, ZFYVE26, ZFYVE27, ZMPSTE24, ZNF423, ZNF469, ZNF592, ZSWIM6
